Pontocerebellar hypoplasia
Homo sapiens, Enrichr library Jensen DISEASES

Set type: genes associated with a disease
Resource: http://diseases.jensenlab.org/

Genes (9):
- RARS2 (arginyl-tRNA synthetase 2, mitochondrial)
- CLP1 (cleavage factor polyribonucleotide kinase subunit 1)
- TSEN34 (tRNA splicing endonuclease subunit 34)
- TSEN54 (tRNA splicing endonuclease subunit 54)
- TSEN2 (tRNA splicing endonuclease subunit 2)
- EXOSC3 (exosome component 3)
- AMPD2 (adenosine monophosphate deaminase 2)
- CHMP1A (charged multivesicular body protein 1A)
- VRK1 (VRK serine/threonine kinase 1)
